Organism: Candida albicans SC5314
Source: Gene Ontology annotations
Aspect: cellular component
Evidence codes: IBA biological aspect of ancestor

Genes annotated directly (1):
- RRP8 (25S rRNA (adenine645-N1)-methyltransferase): part of, IBA

GO term: eNoSc complex
A chromatin silencing complex that recruits histone-modifying enzymes and upregulates silencing of rDNA in response to glucose starvation.
Identifier: GO:0061773
Synonyms: energy dependent nucleolar silencing complex
Parent terms: is a chromatin silencing complex; part of nucleolus
